Organism: Saccharomyces cerevisiae S288C
Source: Gene Ontology annotations
Aspect: biological process
Evidence codes: IMP mutant phenotype

Genes annotated directly (2):
- SDH7 (Sdh7p): involved in, IMP PMID:8878673
- TSA1 (thioredoxin peroxidase TSA1): involved in, IMP PMID:27634403

Further genes annotated to more specific terms (16):
SNF4, RMD5, UBP14, VID30, FYV10, UBC8, SIP4, ERT1, RDS2, GID7, VID28, CAT8, SNF1, GID8, PIB1, VID24

GO term: regulation of gluconeogenesis
Any process that modulates the frequency, rate or extent of gluconeogenesis, the formation of glucose from noncarbohydrate precursors, such as pyruvate, amino acids and glycerol.
Identifier: GO:0006111
Parent terms: is a regulation of glucose metabolic process; is a regulation of carbohydrate biosynthetic process
Regulates: regulates gluconeogenesis
Child terms with annotated genes: negative regulation of gluconeogenesis (10); positive regulation of gluconeogenesis (6)
